Organism: Mus musculus (genes given as human orthologs)
Source: Harmonizome dataset Allen Brain Atlas Adult Mouse Brain Tissue Gene Expression Profiles
Set type: tissue
Association: gene-tissue associations by differential expression of gene across tissues
Measurement: gene expression by in situ hybridization

High expression (1573):
ARMC6, FKBP7, CLDN18, NDUFA9, QRFPR, TFDP2, NIFK, MIOS, RAPGEF3, ZNF287, LIF, NUDT7, KCNJ13, LOC101928220, FAM234A, ST13, NUMA1, ACSM2A, DNAJC1, ST7, LYRM9, DQX1, RPUSD4, FBXW9, MRS2,
FBXW10, TEDC2, S1PR2, CCP110, TRIM17, MRPL17, ZSWIM7, LMAN2, MIEF1, FAM180A, DHRS3, EBAG9, GNAT3, KCNK13, DNER, ABCC10, NOL10, WNT11, ITPK1, CIMIP6, ANK1, MRPL1, TSSK3, CWC22, ADGRG3,
LPAR4, GLUD1, LPAR2, PFDN1, LRMDA, ZKSCAN8, CORO6, TMEM260, ATG2A, RCBTB1, HPDL, PTH1R, FBXL21P, SLC31A2, TRMO, ACE2, CCL20, ATM, SEC11C, JHY, FGFR3, PABIR1, RIOX1, ZNF488, RDH10,
ENPP6, C8orf82, LSAMP, SLC39A1, DELE1, TEAD1, PHOX2B, STX17, GPR39, TRAF3IP3, KRT23, EPM2A, TAS2R39, SREBF1, PKN2, ATAD2B, CLMP, ETV2, REM1, SRXN1, HOXC5, SERTAD1, ANKH, CASQ1, CCT8L2,
PCYT2, ITIH1, ZFP42, CRYBA2, ERCC6L, AUH, ATL3, PITRM1, HMGCS2, LCA5L, GUCA2A, CCDC63, ELK3, PDHA1, COL1A2, MRPS10, CKM, C12orf71, MAFB, IQCF1, SEMA7A, SDS, INHBB, PTGDS, SLC35F5,
CENPH, RTEL1, CASZ1, WDR43, RASSF8, SALL2, ACO2, C16orf46, OPTN, AQP5, HOXD8, RCOR1, RAB11B, MRPL13, OR11L1, ACOT12, CST9L, KYAT3, GSTM5, CYP4A22, OTUD7B, IFT70A, OLIG2, UQCRHL, NDUFB2,
RAP2C, NSL1, ZCWPW2, NEDD9, TMX2, GPR176, LIN37, DLX5, MAPK14, OR10P1, TRNAU1AP, DNAJC19, CSF1, ACOX2, CLEC6A, ANKRD60, PSMC1, RIMKLA, SEC13, PDLIM4, IQCE, DTX2, TDRD9, ITGA9, GCKR,
BMPR1A, FADS6, LPXN, PRKD3, EEF2, MXD3, TRIM60, RHOG, SUV39H2, VWC2, MAVS, DDX24, TMEM101, AP5S1, SCLY, GUK1, GYPC, MTRR, ERCC3, ITGA8, C1RL, FAM110C, PARN, ADAMTSL5, F9,
FSAF1, CFAP299, MTUS2, TFAP2A, CDH17, PPP2R1B, LRG1, TARS2, NKAPL, R3HCC1L, TLE5, SACK1A, PDSS1, CARD9, FRMPD1, PSMA1, SLCO4A1, SCAMP4, ITIH2, DIP2A, PPIG, LILRB4, ATP6V0A2, ZBTB26, CNST,
ESM1, GPR174, COIL, GPR150, STK24, SERPINF1, KPTN, NCAPH, ATF6, NAT2, CCR5, ZBTB48, MITD1, TBATA, TMEM245, SLC25A11, NOL8, MORC1, ZDHHC5, GGACT, TRIM3, AFF3, ANKAR, MATN3, LOC152586,
TMEM98, ARHGAP15, PP2D1, SNAPC4, INO80C, MCRS1, GPR119, FABP12, HGSNAT, NDP, RIBC1, FSTL3, PLLP, ITM2A, CDC37, ADAM12, MAP1A, UBE2T, BLTP2, ZNF605, RFX2, MRPL18, ORC3, SULT1C2, ITGB7,
PAG1, GCK, KCNJ10, SIGLEC1, TRPC7, AGBL3, SCRT1, PPARG, FST, PLAC8L1, MTHFD1L, IFNAR1, TRAF2, FRMD4A, REC8, GTF2E2, GOT1, GOLIM4, WDR55, NAGPA, MUC13, UCP1, SSPOP, ADAMTS4, CCDC54,
C8B, ZNF385A, TSG101, CYP27A1, USP20, ERCC6L2, CDNF, CCDC137, CCDC117, RHOT2, MCRIP2, NIBAN2, WDR91, PGPEP1, ZZEF1, EIF3G, ATP5PD, MIXL1, LCP1, CYYR1, TCP11X2, STAC2, NCR1, ATP6V1B1, TREML2,
REG3A, CREB5, ARMH3, CORO2A, DNM1L, ARL1, RBKS, STXBP4, MMRN2, ARL3, CFAP65, EMX2, DSG1, ADAM18, GOLGA1, CYBA, GDF7, SLC35D4, PHPT1, NEURL1B, LYPD3, LAMC1, TSSK1B, INTS6L, FERMT1,
GOLPH3L, OLFML1, ADGRF3, MRPS11, IL6, TMEM26, ARMC12, PIGP, TUSC1, FFAR4, CCND3, ACER2, DGKK, LMNB1, TAX1BP3, C5AR2, MLLT1, TNMD, TEX12, CD300E, COX6B1, BLVRB, SYCE3, UBE2W, NELL1,
CTBP1, CARNS1, HIC1, PITX3, FANK1, SLC75A1, TNFRSF12A, TPCN1, MAGEB1, SNX5, CSRNP2, ADAM17, ITGB4, MRPL3, SFXN4, NME8, MARCHF8, CCR2, SFRP1, OSR1, C15orf61, DAZ2, LOC81691, FBLN5, SSR4,
WLS, FAM120B, SHISAL2B, DENND2C, ARHGEF12, MAPK8IP2, SMAD7, LKAAEAR1, PSMD12, ZBTB43, PLEKHM2, INPP1, NXPH4, ALDH6A1, TIMD4, AHRR, CD48, LDAF1, TLE3, ADGRG4, ADORA2B, DCUN1D1, CYP2F1, DMAC2, SYNRG,
RNASEH1, POU2F3, C1QA, STARD13, PKD2, WASHC1, DCXR, TOR1AIP2, GRK2, GLTP, NOP53, RENBP, DCAF4, FSHB, NOAZFP, SNX2, COPS8, NDUFV1, RAP1GAP2, CNOT2, ICE2, NRXN1, MREG, RASIP1, ACKR4,
RANBP10, ZNF658, RNF40, HOXA9, ABCC1, ZKSCAN3, MMS19, MYO1D, MLST8, ZSCAN22, PSAP, LIAT1, LAPTM4A, ATP5F1A, HCN1, INSR, PRXL2C, MTARC1, MNMIP1, NPHP4, THYN1, SELENOP, MOB3B, TNFRSF1A, TMEM232,
DVL3, CCR9, CCDC13, CD164, PCOLCE, OSBP, KRT5, CCNO, CASKIN1, NUDT17, CPAP, NAA40, SDHB, KLHL12, PPP4R1, FKBP9, EZR, TRIM71, COX6B2, TBC1D7, NQO2, P4HB, IDH3A, TNFSF12, NUDT9,
MTARC2, APP, OR51S1, RUNX1, AQP7, PRRG3, EDA2R, SYPL1, MS4A3, DEPDC5, MRPS17, NOTCH2, CA7, FNTB, ADGRA2, CEP70, TP53BP2, TMEM218, ARID5A, ACADS, F2, NKPD1, EAF1, SVEP1, LIPG,
USP54, TDRP, CHRAC1, C10orf62, ANKIB1, LRRC39, GORASP1, BCAM, SPSB3, GYS1, UPP1, KRT222, CXCR5, ETFRF1, UBE2J1, SCARF1, HMCES, SLC25A31, THBS1, ATF7IP2, MYH14, ELF2, S100B, IRX1, PDZK1,
TTLL3, ENTR1, ATP1B2, GSN, ATP5F1C, TYMP, IRF9, WDR41, TNR, ATP4A, EPHX1, SF3A1, HDAC8, MAP2K6, CCR3, EFEMP2, NOL11, NOL9, COL9A3, F2RL3, CDK19, CEPT1, EXO5, CYSLTR1, PARP4,
KIAA0513, NFE2L1, CUL2, CLTB, MCOLN3, SLC25A30, FOXD1, PPM1L, RNASE6, MRRF, TUT7, TGS1, ABCF1, EPAS1, POLE2, CNTD1, LSM11, HPSE, OR52D1, NDUFA7, CREB3, AS3MT, HAPLN2, AFG3L2, SMYD4,
PIGM, TFRC, SLC12A2, PRKRA, MAP3K6, CFB, MELTF, CDH3, CASS4, FAM217A, IL6ST, DNAJB9, NDUFB10, ENPP2, ACTR6, CDC40, SGK1, MFAP4, GLUL, C18orf54, NUDT21, IFFO1, ING5, ZFYVE1, EIF2A,
SPMIP3, LYSMD3, SMARCE1, TRPT1, DTL, PYROXD1, MAP7, FES, EDARADD, IL1A, TRMT6, SLC35H1, KANK2, KYNU, KCNK7, FADS3, PRXL2A, RBP1, STIM1, INIP, CYP3A5, OR6K2, ECRG4, SOAT1, LRRK1,
CCDC47, POC1A, TTC39B, C1orf115, SCNN1B, FHIP2B, SLC35G1, KIN, C5orf15, NLRP3, SLC16A1, NRM, MYO1C, METTL4, SULF1, SCP2, UGT2B10, CNTFR, P4HA2, SACK1H, DNAJC15, APLP2, RANGAP1, MPI, KRT26,
MCUR1, HNF1A, CERS2, UNC13D, MARCHF3, S100A8, CFAP54, LEP, PRMT3, UTS2R, ADAM21, PTPRCAP, AGPAT4, FMO4, INPP5J, NAALADL2, EMILIN1, CHIC2, ABCA6, CISD1, UBE2A, IGF2BP2, PLIN2, ARIH2, NEK2,
COL11A1, MPC2, IFIT2, RSAD2, XRCC2, NHS, MIGA1, HEPH, S100A16, CCR1, ACAA2, TINAGL1, AP5B1, DHRS1, FKBP14, FGF2, CKB, RCC2, RRP9, DMRT3, VAV2, PIR, GCM1, CCDC33, CHRNE,
PFKM, ALKBH1, PSMD2, TMEM41A, AHCYL1, OR52B4, LIM2, PKLR, PACS2, C1orf116, PSMB6, LPAR5, POMC, INTS2, CA3, EXOSC2, PIPOX, CDK5RAP3, ICAM2, KLHDC10, HBP1, ARHGAP1, EFCAB6, NAALAD2, IGF2BP3,
KRT7, PLEKHG6, ELOVL5, FBXL15, DPPA5, ANKMY2, PARP16, RHOQ, PRSS33, ESAM, IL10RA, CFAP57, GPX8, UACA, ARHGEF19, SLC35A3, TIGAR, NGDN, SLC6A18, ZGRF1, PSAT1, ANKRD28, ANXA10, NELFB, TMCC3,
FAM184A, LRRC8A, MORC4, ABCB8, GSX1, EYA2, PGBD1, ITGB8, GRB7, MED12, PLK3, PHLDB1, KLC3, SLC39A12, C5orf52, LRRC1, DGKQ, SLC2A5, SLC35B2, NEMP1, RARA, BRF1, TRNP1, EPN3, PLIN4,
FGF6, IQUB, ELOA, SSUH2, SPAG1, ASXL1, TMEM177, SLC4A5, SLC27A1, PIEZO2, DDX25, NIPBL, ZDHHC23, RAG1, FBXO40, ZNRD2, CCDC38, NUP210, CXCR6, INF2, REEP5, CD74, UBE2D2, SLC35B3, NTRK1,
YIPF6, POU2F1, MEX3A, MACROH2A2, HIP1, MED27, CDH26, TSEN54, KERA, GJC3, COQ8A, ATP1A4, UBXN10, COL8A2, COX6A1, ZC3H12D, NPAT, GLDN, CFAP91, ENTPD2, NAB2, RBM38, MARK4, OR2T1, MAPK15,
IRF1, TMEM144, PVALB, ARMC2, CD82, TBC1D9, CCN5, CIMIP5, GPR156, CD22, MIDEAS, PRPS1L1, HNF1B, CCDC85A, UBE2F, PMP22, UNC13C, SPACA1, STEAP4, WDSUB1, CCDC70, GAS6, HGH1, PALM2AKAP2, PIGV,
HECA, ATP5MC3, BUB1, CDC34, RNF207, APBB3, NDUFS4, MME, ATP5PB, STEAP1, STX1B, EIF5, PTPN6, PPFIBP2, CYTL1, CLDN2, MMP20, MR1, PAPOLA, OCLN, GOSR1, PHLDA2, SBK3, RBM8A, ZHX3,
SLC35D3, STIL, SYN3, POMGNT2, IL2RG, IGSF6, ZFP28, SLC20A1, TMEM108, HAL, RAD54L2, SEH1L, CLEC1B, CFAP206, HUS1, PSMD4, TBC1D1, TSPO, NDE1, PDLIM2, PLPP7, L3MBTL4, RAD23A, EOGT, DCST1,
SPTLC1, SLC38A9, PKN3, ARHGEF2, PLA2G7, GFPT2, GPX6, CLDN11, ANAPC16, EFEMP1, CNTN5, SFXN5, GPHB5, CYP4F22, N4BP3, CMTM5, TCEAL9, PIK3CG, SLC46A1, ACADSB, GAST, OSGIN1, CCDC157, KCNQ4, SLC25A20,
RCE1, FMN1, PRDX2, YAE1, ADGRF2P, PDCL, LLPH, KIF16B, MGP, USPL1, KCNE2, FOXH1, ZNHIT6, SDR9C7, GATM, ID1, RNASEH2C, PSENEN, LYAR, XRCC6, SLC4A3, GRSF1, GPCPD1, ANKS1A, TWIST1,
SP110, STK39, SLC6A12, MTBP, BNIP1, ZNF383, TMEM150B, RINL, TSFM, CES4A, PATE2, CCNI, TTC9, ZDHHC9, ARHGAP44, TRPV4, DIPK1C, EPHX4, SNF8, CENPU, LPP, ASPA, HSF2, ENTREP1, ADA,
TCIRG1, NSUN5, RUSC2, TPCN2, HSPA5, SLC16A4, NDST2, CSDE1, SIRT5, DENND5A, H2AJ, GFI1, IRAK1, OSBPL7, NNMT, UNC119B, EFCAB14, CA2, APOA4, STX18, C9orf78, DHX29, SLC25A41, MTHFD1, KIAA1191,
PDCD11, TBC1D16, MPPED2, CADM4, NID2, MIA2, ZNF175, CCT8, HS6ST1, SLC16A9, NAT9, PPIP5K2, ZNF790, TNS4, TTC23, MYO1H, TICAM1, NCKAP1L, CDK6, MOBP, HMBOX1, ITGB3, TALDO1, SLC22A14, ATP2C1,
TMEM121B, AKTIP, FDX1, CDO1, PGLS, ECHDC1, KAT2B, VKORC1, OASL, SPP1, SPATA6, NTNG2, CTNNA1, ZNF518A, HSD17B10, MYO7A, PGLYRP1, RALGAPA2, NMNAT1, SLC36A3, CNGA2, MYOF, COL6A2, CES3, KMT2A,
TCL1A, MCCC1, DIPK1B, FBN1, OMA1, TAGAP, CSNK1G2, ADSS1, DENND2B, HYLS1, FBRS, FOXI1, FAM161A, MYH11, PLPPR1, MAP1LC3B, LYSET, ICOS, DPH2, PSTPIP2, SLC26A2, FOLR1, INPPL1, WDR86, SLC29A4,
COASY, PCGF5, REX1BD, SOSTDC1, GPR37, RGMB, BANF1, TRIOBP, SCX, KIF5B, PRSS36, PLEKHG3, HIGD1A, FAM216B, SLC35B4, OSMR, HMX2, ATAD2, ZNF212, POLR1F, FLT1, ATP6V0A4, ASGR2, LGI2, ENPP5,
FADS2, ENTPD5, OSTF1, KLRD1, UCK1, POLR3C, RPF1, MMP19, TMEM266, CDHR1, ZCCHC8, SPHKAP, MYSM1, SERINC4, SF3B5, TCP11L1, ANGPT2, VAMP1, DUSP13B, CLIC5, COQ5, SCN11A, MEF2B, MZB1, ADGRA3,
SSTR3, NAF1, PTCD3, TMEM132C, RASA4, RBM15B, WDR36, TERT, OCA2, GLIS3, MED29, HEG1, NDRG3, RNASEH2A, MDGA1, CKAP2, PRSS56, FASN, CNOT8, FAM78B, GPR68, FCMR, SNX8, PROZ, PLA2G2C,
TCAIM, CDCA7, ANXA5, KDM5C, CCHCR1, ZC3H12B, BTD, C12orf60, ANKRD16, FGF5, MPP7, APOM, HGFAC, C5orf34, ALPK1, SOX17, ANXA9, LRAT, TSR2, COPE, ESRP2, SOD3, UBE2G1, FETUB, MAG,
TKTL1, SEPHS2, EVI2A, ADCK2, TFEB, ZNF764, GUCA1B, RPAP2, IMPA2, PABPN1L, STK32A, SPAG7, ASB5, HEXIM1, NME3, HABP2, AMOTL2, MUS81, SCN8A, MGME1, FCGRT, INHBA, TTYH2, IL9R, SYVN1,
AARS1, GBP7, CILK1, EEF1AKMT2, ZNF638, UCP3, RMI1, CGRRF1, FGF1, TMEM237, FANCM, TBC1D10A, ZNF416, AFAP1L1, ZYX, PLCD4, NDUFS8, PRCC, TAS2R14, CLIC4, STON1, ADCY10, DCTD, FZD4, FRMD5,
KIF9, ADRB2, NFKBIZ, BOP1, PLAAT3, PARP9, FMO5, YRDC, MYO1E, SLC5A6, PLAAT5, TSPAN2, PBXIP1, TOR3A, GALM, CP, SAMD7, GJB6, CYTIP, EFNB1, MRPL33, LPAR3, SCUBE3, HES6, ABCB7,
SERPINA5, SNAI1, VCPIP1, MICAL2, ACSM3, NFKBIE, APOA2, SSTR1, OLFML2B, LGR6, SH3BP5L, COX7A1, DAAM2, DNAJB12, TNS2, BGN, ABCA4, KLHL25, WFDC2, DRC9, PSMB3, UCHL5, HOXB2, SAMSN1, SATB1,
MRGPRX3, LMCD1, VILL, CDH7, HCN2, TMEM63A, PHF23, TMEM95, CEMIP, RAD54L, MAD2L2, CLDND2, SLC25A19, NEK6, FBH1, CAB39L, ZNF566, TVP23A, PPHLN1, BRD2, PSMD13, G6PC3, PTBP3, USF2, UBE2I,
GAS2, SCYL2, EIF4E, FAM120A, FAF1, FAM89A, CSRNP1, PRAM1, LRRC26, GJA1, TMEFF1, ALOX5AP, RBFA, ACE, TMEM50B, SLC25A39, WASHC4, CCR6, PLBD2, NHLRC2, SRMS, OARD1, YWHAG, MNT, VASH2,
NRAP, CLDN1, PGCKA1, CHCHD6, ASAH1, HOGA1, MAP3K8, CDR2L, PROM2, DCAF17, CPA6, WSCD1, ST8SIA6, FBXO27, ENPEP, SLC2A3, NACA, BMPR2, ITIH5, LETM1, MEGF6, TXN, FBXO5, LAMP1, CCPG1,
VNN1, PAICS, BCL2A1, FBXW5, PSMB7, CALR, ST3GAL3, CYP39A1, RASGRP4, SLC18A1, ASB2, PRDM9, BBC3, RTL4, PTGIR, FAM20C, ARID1A, GNL3, ZNF580, DTNBP1, NIBAN1, NOTUM, PRR15, RPL28, ARMH1,
ADAT1, LMX1B, ANLN, ECE1, OTOL1, TNFAIP8, PAX9, SPRR3, SHMT1, ZP1, VPS16, RNF146, NT5DC2, LOXL4, CHST4, NKG7, IQSEC3, SMOX, OTOP2, SLC2A10, HIGD2A, DMGDH, RAPGEF5, MMP14, COTL1,
PCF11, RNASE11, BCAP31, GMPR2, HRAS, DHRS7, FHL5, STAT5A, BST1, BACC1, FAM78A, SLC15A3, OR52J3, AGA, LRP5, PLA2G10, ALS2CL, HELB, KNG1, CSRP1, SLC22A4, LPCAT3, NADK2, TLX1, ETNK2,
EPB42, DXO, MPL, SYT13, IL1R1, PDHX, SLC38A10, BAMBI, STAP2, JPH2, ABHD3, LAMA3, PACSIN2, LIPE, DHX40, SAA1, PYGM, PIN1, CSAD, COL1A1, RBMX, CD6, SERINC5, RAI2, TRIM38,
ADAMTS1, HPGD, HES3, ROBO4, MICALL1, SBSN, CLCA1, DCAKD, SNCB, TPK1, MCM2, LRIG2, SMPD1, TAF4B, PPM1B, CHCT1, MSH4, ANKRD65, ZNF25, ASB6, DAAM1, SLC44A1, LRIG3, SRFBP1, ATG16L2,
VTN, YWHAZ, CD28, CYP2C8, GJA8, RAX, MBD1, PLEKHH1, CFAP119, VPS26B, TMEM54, PHF21B, ERI2, MBP, AQP4, UBAC1, SH2B1, CLHC1, RBM45, NAT1, STK4, NT5M, KCNA1, ZNF474, TRAPPC14,
EHD4, RBSN, ACY1, UQCR11, CHST14, ENG, GLRB, C3AR1, LRRC14, EPB41L3, TRPM3, KATNB1, ART4, PDK4, LZTS2, RTP1, COL4A4, BBOF1, ARHGAP25, PANX2, PDS5B, MSR1, NDUFC2, RNF13, IFT52,
DRD5, RPS6KA2, MRC2, EPX, ARL11, COBLL1, DNM3, EIF4G2, CBLB, ALKBH5, PHKB, NCKAP5, SH3BP5, MAPK1IP1L, NKIRAS1, NELFE, VPS52, TERB1, LCAT, F13A1, ELK4, HDAC1, PTPRT

Low expression (64):
PEX6, PODNL1, ZMYM4, NT5C, PTK6, RARG, ROCK1, OMP, JPT1, PPCDC, LRRC63, STRN4, SMARCA4, PPP1CA, SGSM2, BCORL1, NCAPH2, TWIST2, C10orf90, FBXO41, CSTF2T, PCNP, MYO3A, PYY, CPNE1,
SCN2A, GPA33, CGA, MYLIP, CNTN6, GPR107, PBRM1, BRD3, MECP2, HOXC8, ZNF23, WAC, TYW3, ECD, RTKN2, GRB2, GP1BB, SAG, RAB40B, C9orf43, PIK3IP1, PTBP2, TMPRSS3, GPR142, SHANK3,
CD2AP, SLC30A1, URI1, ADAMTS19, LASP1, MTMR4, GAP43, ALX4, SPRN, SPOCK3, PMEL, FLNA, LTK, SMIM1

Gene set: superficial stratum of r6Co
